# NCI-H1944

Organism: Homo sapiens
Source: Harmonizome dataset Klijn et al., Nat. Biotechnol., 2015 Cell Line Gene Expression Profiles
Set type: cell line
Association: gene-cell line associations by differential expression of gene across cell lines
Measurement: gene expression by RNA-seq

disease: adenocarcinoma; non-small cell lung cancer (lung primary) (Cell Line Ontology, CLO_0008032)

High expression (879):
C16orf46, SLC23A1, LITATS1, HPD, SDSL, OSGIN2, SLC35C1, PAQR5, GCHFR, RAB9A, C1RL, YBEY, NQO2, HHIPL2, GLCE, CATIP, TMEM120B, RHOF, BLVRB, MSRB1, SGPP2, CMBL, CA12, C1S, CARD14,
NSUN3, CFAP221, MGST3, SLC8B1, TRIM16L, MAP2K6, MRPS28, DLGAP1-AS1, MMAB, RHOV, ATP9B, TDP2, PECR, CLVS1, NEIL3, CDK5RAP2, RIDA, LTBR, LOC100506302, CYB5A, QNG1, SLC16A14, ALDH2, SMAD2, ABCC2,
NDUFA3, GULP1, SDHAP3, CEBPB, COA6, MGST1, EFNA1, AKR1C3, SEC16B, ASS1, ZFYVE19, POLR2L, AGFG1, PHPT1, SNHG28, TNFRSF1A, SLC45A4, GDPD3, CCDC51, TSTD3P, AHCYL2, FTL, SRXN1, C5, PNKD,
C22orf15, GLRX, RIT1, OPN3, MFF, GAREM1, MT-TM, DECR1, OSMR, TXN, KMO, HYAL1, GSR, GGT1, LOC100129931, ABHD4, GCSH, TBC1D31, UGDH, PIR-FIGF, ACADS, CLIP1, PIR, NAMPT, CREG1,
OSGIN1, C1orf226, EGF, MT-TV, BLOC1S4, RAB10, MT-TW, TOM1, FLJ45513, LRRC23, ZNF548, LOC145694, ARL4D, ABCC1, MSMO1, TMEM147, MMEL1, TMEM116, SACK1E, SULT1A3, OMA1, CTH, ACOT13, GSEC, CEP20,
AIFM2, SLC11A1, GCLM, NBN, CYP4V2, PTGR1, GLIS3, MT-TR, GLTPD2, ZNF746, NUP50-DT, FLVCR1, MRPL24, LINC00467, ATPSCKMT, UNKL, GPT, SLC3A2, CARD6, DESI1, MPC2, SLX1A-SULT1A3, CRYZ, SHARPIN, TLCD2,
TXNRD1, ASPH, TCAIM, CISD2, ANG, ACMSD, SLC7A7, NRG4, MT-TH, MLXIPL, CP, DSTNP2, MT-TS2, SOCS3, MT-TG, MTERF3, MRPL15, ECH1, TMEM143, AMACR, RPH3AL, OIP5-AS1, NR4A1, RIPK2, TSFM,
IDH1, SYAP1, HTATIP2, MT-TL2, FECH, CCND3, ISCU, MEGF9, RPL7, APOC1, ATP5MC1, HEBP1, SQOR, TTC38, DERL1, ATP5MC2, CPS1, FOXC1, C1QTNF3-AMACR, SPSB2, GOLM1, BCL3, FADS1, TCN2, MISO1,
CHCHD10, TBC1D14, UBAP1, MT-TT, STAU2, JAGN1, FBXO46, TBL1X, MTFR1, ETFB, ZFR, STAT4, H6PD, ALDH3B1, SNHG6, IMPA2, HDAC4, GCH1, PTP4A1, HGD, GPX2, KIAA0319, RUSC1-AS1, SLC7A2, PYM1,
UQCRB, LOC100506870, DUSP5, AXDND1, MT-TS1, ALAS1, RARB, SLC43A2, RDH12, OFD1, LPCAT1, CELSR1, EXO1, MPPE1, MCMDC2, CABYR, PRR5, CLMB, MAPK3, SLC7A11, NUCB1, TMEM70, RIMKLB, CDHR2, C15orf62,
CYBA, ZC3H12A, RNASE4, ZBTB41, MT-TI, ALPK1, TKT, LGR4, CFD, NUDT19, TSACC, SPA17, CEBPD, HDDC2, PIP5KL1, PDGFA, MTRFR, VPS18, MRPL43, GGCX, CHMP1B, MT-TK, SLC16A5, LOC100506469, TFB2M,
MT-TQ, MRPL51, KLB, VSIG10L, PRDM11, WASHC4, ZNF268, LOC100289097, ECI1, ZDHHC18, PGD, NOSTRIN, CWF19L1, DNAJB4, TNS2, NADK, MVK, RXRA, PDHB, CHML, BLOC1S1, SEMA4G, SAMD11, OPLAH, SIK1,
SLC7A11-AS1, RICTOR, ORMDL2, RPL13A, HPS3, CD55, MPST, PCMTD1, PCLAF, BLOC1S1-RDH5, MRPS15, DHRS13, ACVR1B, LSMEM2, EYS, COPZ1, BKGD, TBK1, TALDO1, DCTN6, PCBD1, PCED1B, SLC9B1, FAM20A, PIH1D1,
EPHX1, TSPAN4, MTHFS, MTRR, CHP1, ZCRB1, GABARAPL1, ENY2, COPS5, C1RL-AS1, LIMD1-AS1, CAPN12, WNT3, FUNDC1, MIR3198-2, RRS1, PITPNM1, TLCD1, MTUS1, SRC, RPL13AP5, LOC100131262, GLYCTK, SNRPF, NDUFS6,
MT-TF, LACTB2, CAGE1, ADSS1, PSENEN, IER5L, PRXL2B, ST20-MTHFS, LDHD, ARRDC2, SIX5, HCN2, FBXO17, KIF21A, CHMP2A, ATF4, PRG4, PPP1R15B, EMG1, MAGOHB, CBR1, MAPK12, PYROXD1, IGF1R, NDUFC1,
KLF10, ALDH3A2, YBX3, TMEM14B, GGH, ABHD3, PRDX5, MT-TL1, CFB, OCIAD1, DNTTIP2, ALS2CL, C1orf53, TACC2, RXYLT1, SFN, TOMM6, CIAO2A, BAG2, TMEM230, RN7SK, HFE, ME1, SLC10A5, EEIG1,
LOC654841, SQLE, PAPPA, SHTN1, TLR6, SARS2, SLC18A2, SOD1, VRK3, ASF1A, UBE2V2, LOC100507316, LETM2, EIF2S3, HCG11, TRNAU1AP, TMEM68, GNAL, MAFK, SOD2, CHCHD5, NOTCH3, ITGAX, SDCBP, ACSM3,
ACBD5, FAHD1, SMIM20, CCDC7, ETNK1, COQ8B, RMRP, GFUS, CEBPA, LIMD1, TANK, RBM20, TSKU, AGTRAP, PTGR2, DAPK1, AKR1B1, PRR34, VWA1, ETHE1, AMN1, CNIH1, USP40, TYMP, SNUPN,
MALAT1, FAM8A1, LOC286190, PRDX6, CLYBL, SNRPE, VPS37A, ATG2A, CUTC, IER5, FBXO30, KCTD15, PRR34-AS1, UTP25, HYPK, RB1CC1, ZCCHC8, CEP290, PRDX3, TRIM16, FBXO15, ANGEL2, ATG10, LDHB, LDLRAD1,
TNPO1, COA3, EID3, CDR2L, C2, CNPY2, SNORC, ATXN2, AEBP2, BACH1, PTP4A2, LMTK3, POLR2K, NFE2L2, TMLHE, RPL41, GNB4, RASA3, NOS1AP, SLC25A45, ELOC, MMACHC, LOC100133286, RAB2A, HSF2BP,
BCAT2, MTMR11, CIDEC, TGIF2-RAB5IF, SOAT1, TRMT112, CDPF1, PDHX, WSB2, SQSTM1, CLGN, LIN7C, PCSK6, PDE4D, BRIX1, TRIAP1, RNF19A, G6PD, COQ6, MIA2, ERG28, MED11, ACOX2, UQCRBP1, NR4A2,
SLC16A4, NFE2, IDI1, UNC5CL, CXXC1, IFT43, TST, FKBP2, ATF1, MAPKAPK5, NDUFAF3, AMDHD1, BAX, C12orf57, IL20RB, YIF1B, CSTB, CCS, ALDH9A1, NDUFV2, C1R, MLLT3, MT-TY, DRC8, EIF4A3,
MAP2, ZIC2, ADCY10, KDELR1, DGAT1, ARHGEF2, TMEM69, LOC100132215, SUCLG2, COG2, TATDN3, PAQR7, ABCB6, RAB37, C3, HMOX1, GCNT2, FBXO9, EMC2, R3HDM2, RBIS, MRPS18B, ATP2A2, HAUS4, ZNF544,
JAKMIP3, PNRC1, TSPAN12, SIRPB2, MTND2P28, HSBP1L1, PDCD5, LYPLAL1, EIF4B, WFDC21P, PDZD8, ACOT1, MT-TC, LOC648771, ABCC3, CDKN3, PPTC7, FLOT2, IBTK, FBXO4, CENPBD2P, TSNAX, GALT, CDC42EP2, PON2,
COX7A2, MRPS35, GLIS2, NRAV, SMARCD3, AK7, CHRD, SLC4A5, PDCD6, SLC7A5, MAFG, CTDSP1, NUDT9, GRAMD1A, GTF2E2, GSTM1, LPCAT3, MRPL13, CERS2, UBXN2B, EIF1B-AS1, ABCD3, GSAP, COX6C, SNRPD2,
UNC50, OXSM, PANX2, MDM2, EIF1B, IFNGR1, COX6B1, MAP3K8, RAB5IF, DHX34, HSD17B7, ZNF587B, IFITM2, PTER, C8orf76, ADM2, DLEU1, RNF215, NUDT5, RPSA, STEAP2, EEF1AKMT1, CYC1, NEK2, CIMAP2,
SPAG7, NENF, LOC100507564, LAMTOR5, NTPCR, CCDC59, FGFR3, IDI2-AS1, SLC6A6, SLA2, ZSCAN31, FDPS, LOC100128077, NDUFB3, NAXE, ECHDC2, OTX1, LANCL1, MID1IP1, APOL1, ZHX1-C8orf76, KRABD4, ANAPC16, PPCS, VDAC1,
ERP29, NDUFB1, SIAH1, GPCPD1, LRP10, RPPH1, ABCC6, RHBDD3, SIK2, SGK2, CASTOR1, PSMA5, RNPEP, ODR4, CNOT3, ACAT1, TBCK, PUS1, MYL6B, THAP2, EIF4E3, MT-TE, ADAM17, PRDX1, USO1,
C19orf33, PGAM5, NARS1, ETFBKMT, FASTKD3, TOGARAM2, PABPC3, FBXO25, PTGES3, MAP3K20, FBXO2, UBE2T, GPD1, PARK7, TIGD5, ITGAM, MARCHF6, RAD51L3-RFFL, RBCK1, SSH1, GRIP2, ELP3, SNX33, COX17, NDUFB9,
NDUFB10, CFAP73, RFFL, TCEA2, ITPKC, TGIF1, SLC41A2, PEMT, FOXK1, CIC, TPM3P9, TSG101, ADCY3, RBM12B, PIN4, RPL12, CSPP1, SULT1A2, TMEM35B, OAS1, C19orf48P, ZNF460, NUDT6, RPS27L, PYROXD2,
SLX1A, SNORD33, RN7SL1, SNORD46, TFCP2, NPC1, ISOC2, NSL1, PSMG3-AS1, ITSN1, MAF1, MIF, ATP5ME, RPL13AP20, METTL1, GRPEL1, ZNF226, SACK1H, CASP6, LTAP1, MIF-AS1, IARS2, ADGRG2, CNNM4, COX6A1,
EFNA5, CDHR5, GSK3A, LIAT1, RRM2B, ACAT2, C4B_2, RPL13P5, LBR, LRRC69, STK3, DAZAP2, IDNK, PSMG3, PLEKHA6, MANF, TMEM220, SDHA, OLMALINC, EXOSC5, BICDL3P, EEF1A1, ZNF233, GALNT4, HEXIM1,
VTN, TBCE, SLC15A4, BATF2, PSAT1, VPS29, MIR3658, OPA3, RPLP1, GJD3, SCARNA2, ARMC1, ZDHHC2, DPY19L4, RHNO1, NUP107, MMAA, BICDL1, ARL1, NUMB, TM4SF1, RPL6, ZNF219, DUSP1, C4B,
MYO15B, FRG1BP, IFITM3, PAK4, CFAP53, TMEM267, RHPN2, PELO, FADS2, RPS20, MT-TA, TPCN1, C4A, DDC, MCRS1, CBX4, LETMD1, WWC3, LRP8, GLIPR1L1, IRF2, ENO1, BBS4, ZNF302, UCK2,
LTV1, HSPE1, RPS9, CLPX, HEMK2, GPAA1, CCT5, COQ9, SPON1, SPAG1, SYF2, ST6GALNAC4, UQCRQ, POP5, PAM16, TMEM64, MIDN, MRPL18, WWP1, XPNPEP3, TGS1, ZNF706, CHRAC1, BCL2L15, MRAP,
DMTN, SERF2-C15ORF63, FAABTP, VESTAR

Low expression (701):
VPS8, EPS15L1, MAP6D1, C19orf25, CYB5D1, MED26, RBM10, USP48, SLC30A4, TIMM29, FAM32A, SLC35E1, C16orf86, PLA2G15, UPF1, BABAM1, CHD4, SNORD67, PRDM2, SNX30, KIAA2013, SMC5-DT, ZNF451, GRIN3A, ELOF1,
PIM2, ZBTB17, TRAPPC10, POTEF, RASA4, DOK3, ARHGEF18, DAPK3, LRRC56, RASD1, NECAP2, NACC1, GPSM3, SMARCA4, ZNF436, ZNF317, SPEF1, GATAD2A, GTF2F1, SPICE1, FBXL12, PIN1, RASA4B, TSPAN31, MFN2,
HMGN2P46, PRKACA, MOSPD1, LDLR, GNAT2, RBM44, EMC1, MYH11, DLX2, NOTCH4, EVA1B, CACTIN-AS1, PIGS, FGF18, ZNF101, AQP6, ENKD1, MPV17L2, ELL, PLPPR3, MYO1H, ELAVL1, LOC100288123, LCMT2, DOHH,
LRIG2, LOC100506922, ZNF562, TRIM62, PLCG1, LOC652276, MIR3940, ZNF791, BTBD6, MIR922, MTOR, DDX49, MYO9B, STK10, DNAAF8, OTUD3, RASGRP3, ZDHHC20, RASSF4, TNPO2, CRISPLD2, HDAC9, MAPDA, DCAF15, SNORD12,
RALA, ACTL10, CCDC136, APMAP, FBXO42, RAB8A, KDM3A, ZNF439, NBPF1, SAMD14, RANBP3, ILRUN, APLN, PGM2L1, MAU2, RALY, BTBD10, ZNF557, SAP130, CACTIN, PABIR3, CFAP119, LOC554206, CTNNBIP1, DPF1,
VPS13D, HDAC5, LSM14B, LOC730081, PHKG2, MIP, RNF138P1, LOC100505564, PLEKHM2, MIR630, LOC100127974, KCNE2, XAB2, PPP1R2B, LOC100289092, MAP7D3, TMEM88, RTBDN, MTR, KCTD5, TCF3, CTSW, ZNF785, DCTN5, SP4,
UPK3BL1, TTN, DYNLT2, HDGFL2, KDM1A, INKA1, RUNX2, AP3D1, TSC22D1-AS1, KLF6, UPK2, ASTE1, HCLS1, DCTN1-AS1, SNORA71A, S1PR2, CTXN1, MVB12A, FAM168A, CAPZB, TTN-AS1, PSPN, ASB16, GMIP, LRCH4,
RFXANK, CCT6B, ZNF763, EEF2, BORCS8-MEF2B, MASP2, PCYOX1L, CARNS1, ELOA-AS1, POGLUT1, AKR7A2, FKBP8, FNDC5, COG1, FBXW9, KREMEN2, LOC100507131, NOMO2, EPHA4, DDOST, NAGK, FAHD2A, ARMC6, POLR2J2, RUBCN,
CAMK2A, GCC1, RBAK-RBAKDN, REV1, GCDH, STK11IP, GRK4, EIF2AK3, RABGAP1, TRIR, ELOA, SRPK3, TMEM42, USP4, TMEM59L, ADGRG4, MAP3K3, RCC2, NAAA, PLSCR3, BMF, FARSA, SNX11, KLHL41, LRRC73,
PTPRCAP, ZNF431, MIR1181, EIF4G3, SNORD94, RASA2, DDI2, STK4-DT, DGKH, MOGS, CMA1, DGLUCY, CARD9, MTURN, IFT46, TXNDC16, PPP1R21, SNORD84, SNORA5A, LSM7, ABCC10, GPATCH11, COPE, CIRBP, BRME1,
SLC4A8, NKPD1, CTHRC1, NEU3, LTB4R2, RSF1, CCNI2, REXO1, SLC12A9, REEP2, INAFM2, ZNF41, LUZP1, MEX3D, RELT, KLF16, DLG1, PIP5K1C, LYL1, ICAM3, MIR4469, SIN3B, GPC2, TMC3, PDK2,
ZNF440, POPDC2, RNF224, RBM4, HAUS8, CHD6, MIRLET7D, PPP1R2, PSTPIP1, KLHDC9, MAD1L1, FBXO38, EPOR, CROCCP2, SPIN2B, ADAMTS4, TOLLIP-DT, ZNF627, DNM1P35, DPCD, DHRS11, SNORA71B, PITHD1, SNORD12B, GPER1,
PIK3R3, ZNF266, ATR, CCDC85B, RAP1GDS1, KHSRP, C19orf44, AKR7L, TLE4, PIK3R1, DCAF4, LRRC70, RELL2, STXBP5-AS1, SART1, ZNF121, CREB1, YJU2, MIER2, QRICH2, SMYD3, DNAJB2, BFSP2, YKT6, SLC25A34,
LIMD2, FEM1C, SPC24, SNORD95, SSH2, UBR4, TSGA13, CCDC183-AS1, PRDM10-DT, EFHD2, WDPCP, SEMA4A, LOC100506499, TRABD2A, ECPAS, GAL3ST4, ESYT1, FZR1, GMPR2, TMED8, HECA, CEND1, PIK3CA, PDAP1, CEP250,
AOX2P, EVI5L, PPP3CA, APBA3, MICAL2, ARPC2, STAR, RPS6KA2, GCSAM, FIBP, ACER3, CEP83-DT, ANKRD34A, PWWP2A, P2RY11, ZSWIM3, DHRS2, AEBP1, NDE1, C20orf204, ZNF689, PIAS4, HK2, RABEP2, NGFR,
DOCK11, ZNF561, SLC25A46, CC2D1A, ILF3, ZNF700, CEP89, C21orf91-OT1, CPNE5, B3GALT4, RAPGEFL1, GPATCH2L, PROM2, WIZ, TP53RK, IMPDH1, DCUN1D3, CCDC134, GDF11, NDUFB7, GPAM, ABAT, BTN2A1, PPP1R3F, UGCG,
ASB16-AS1, DNAJC13, ABHD17A, USP6, CRYBB2P1, GTF3C4, MIIP, CARM1, ISYNA1, TMEM131L, ATP13A1, TTC19, HELLS, IVD, TRAPPC5, ORMDL3, RFTN1, CEL, ZNF57, DRD4, ZBTB40, SCARNA27, SLC7A6, TMEM25, GADD45GIP1,
KLF3-AS1, FGFBP3, MED16, ALMS1, MPND, ACTA1, FNIP2, TGFBRAP1, SUGP1, LYPLA2, SLC39A3, EHD4, TTC21A, EMILIN1, ANKRD13A, FMO4, NUDCD3, ZSCAN25, MIR4690, CALHM2, GTPBP3, MIR4657, EIF4G2, JPH4, LOC100272217,
KDM4B, GORASP1, STRN, HCG18, CCDC22, ILF3-DT, MFN1, KLHL26, GET3, INPP5F, PPP1R36, SPEN-AS1, TET3, USE1, CBL, PLEKHJ1, CCP110, TARDBP, BARD1, PLB1, SPINDOC, BBS9, SPIN2A, C1orf50, FKBP14,
ZNF2, ALKBH1, AAK1, PTRH1, LRRC59, SLFNL1, PAN3-AS1, EDRF1, ZNF646, LOC100130856, TRAF6, SMIM5, LOC100287837, TREX2, SYNGAP1, MAN2A1, PCYT1A, SAP25, CSNK1G2, TIA1, IGFALS, PGAM2, GPATCH2, SENP7, YEATS2,
ZNF833P, ZNF462, GIPC1, DYNLL2, ARHGEF19, NODAL, ERCC6L2, BHLHE41, GRK6, BRWD3, SEC14L1, TRERF1, ARID5A, SIKE1, HIVEP3, LOC284837, CNIH2, ARMC9, S100A5, SGTA, ZNF443, VMAC, RASSF5, CPLANE2, KBTBD8,
SPOPL, SSBP3, MSH4, ENG, MAP2K7, GYG1, WAS, COPG2, BAK1, UBR1, HMGXB3, ATF7IP, ZNF430, FBXW4P1, LOC285074, CERT1, CBY3, RTF2, EXOSC10, ATP1B3, RC3H2, ZNF709, HSP90AA4P, H3-5, GTF2A1,
PRSS36, ZNF564, FAM86FP, LTO1, LINC00539, KIAA1614, TSSK6, SLC25A14, CD47, FRYL, VTI1A, FAM43A, RASL10B, DUSP7, CCDC106, RALGAPB, HNRNPM, SLC4A7, JMJD7, ITGA10, SYCE2, CDR2, DBNL, DEF6, SS18L1,
PHETA2, DNMT1, LOC100652894, HSF2, KLHL11, ZNF708, ARMH4, SCD5, PLCB2, LSM11, LOC441242, SENP2, EXOC7, MIR186, CDKAL1, LOC100129484, FAM110A, DFFA, VWCE, SERHL2, ATP2C1, ERCC8, SLC25A29, SPATA33, FRMD5,
RSPRY1, ARF6, RLIM, TIAM1, SUGP2, TRIM37, HP11026, TP53BP1, TYK2, MYCBP2, LAMP2, ACAP2, BIRC6, CIART, MRPL4, FLJ42351, SENP5, DTNBP1, SRGAP2B, BORCS8, EEA1, PAK6, MED22, LOC100505771, ARMC8,
LZIC, UBE2C, ZNF512, EEPD1, TAF1, TSTD1, LCOR, BBS5, PKNOX1, TIAM2, MIR590, SNAPC2, DGKE, PTPDC1, ZNF92, CRAMP1, LOC100505716, ICAM5, MIR658, ATP2A1, TSPAN10, MIR3618, PNPLA6, LHB, SP2,
ARSK, DCBLD1, LINC01963, SWSAP1, CHST5, SLC66A1, DOP1B, SLC12A2, THOP1, MIR4695, SMAD5-AS1, TRIM36, UBXN7, ZNF827, TCEAL3, CRTC1, APEX2, NAIP, CBARP, CLTC, FOXP3, TENT5C, FOCAD, NCK2, TSC22D2,
SUSD1, ORAI2, DLX1, AKAP11, MB21D2, SSBP4, EEFSEC, THRA, SEMA7A, LOC100506551, SOCS1, TEX14, ATP13A2, SPEN, MAML2, ZNF778, MAP1LC3A, ATG4B, ALPK3, UBIAD1, AKNA, SMTN, CALM1, CCDC112, SAMHD1,
SYT15
